GOBP_CARDIAC_CELL_FATE_COMMITMENT
Homo sapiens, MSigDB 2026.2.Hs, GO biological process

cardiac cell fate commitment

Exact source: GO:0060911

Members (10):
- ACVR1 (activin A receptor type 1)
- ISL1 (ISL LIM homeobox 1)
- MESP1 (mesoderm posterior bHLH transcription factor 1)
- MIR19B1 (microRNA 19b-1)
- POU5F1 (POU class 5 homeobox 1)
- SOX17 (SRY-box transcription factor 17)
- TBX18 (T-box transcription factor 18)
- TBX5 (T-box transcription factor 5)
- WNT3A (Wnt family member 3A)
- WT1 (WT1 transcription factor)
